negative regulation of branching involved in ureteric bud morphogenesis
Homo sapiens, Harmonizome dataset GO Biological Process Annotations

Any process that decreases the rate, frequency or extent of branching involved in ureteric bud morphogenesis, the process in which the branching structure of the ureteric bud is generated and organized. The ureteric bud is an epithelial tube that grows out from the metanephric duct. The bud elongates and branches to give rise to the ureter and kidney collecting tubules. (Gene Ontology, GO_0090191)

Link: http://amigo.geneontology.org/amigo/term/GO:0090191
Set type: biological process
Association: gene-biological process associations from curated gene annotations
Measurement: association by literature curation

Genes (4):
SIX1 GREM1 TACSTD2 BMP4
